regulation of cobalamin metabolic process (GO:0106064)
Homo sapiens, miEAA, GO Annotations indirect mature

microRNAs (1):
hsa-miR-769-5p
